Organism: Canis lupus familiaris
Source: Gene Ontology annotations
Aspect: biological process
Evidence codes: IEA electronic annotation

Genes annotated directly (3):
- FOXE3 (forkhead box E3): involved in, IEA
- SPRED1 (sprouty related EVH1 domain containing 1): involved in, IEA
- SPRED2 (sprouty related EVH1 domain containing 2): involved in, IEA

GO term: negative regulation of lens fiber cell differentiation
Any process that stops, prevents or reduces the frequency, rate or extent of lens fiber cell differentiation.
Identifier: GO:1902747
Synonyms: down regulation of lens fiber cell differentiation; down regulation of lens fibre cell differentiation; down-regulation of lens fiber cell differentiation; down-regulation of lens fibre cell differentiation; downregulation of lens fiber cell differentiation; downregulation of lens fibre cell differentiation
Parent terms: is a negative regulation of epithelial cell differentiation; is a negative regulation of multicellular organismal process; is a regulation of lens fiber cell differentiation
Regulates: negatively regulates lens fiber cell differentiation
